positive regulation of L-arginine import across plasma membrane
Candida albicans SC5314, Gene Ontology annotations

Any process that activates or increases the frequency, rate or extent of L-arginine import across plasma membrane.

Identifier: GO:1905589
Synonyms: activation of L-arginine uptake; positive regulation of L-arginine import into cell; positive regulation of L-arginine uptake; up regulation of L-arginine import; up regulation of L-arginine uptake; up-regulation of L-arginine import
Parent terms: is a positive regulation of organic acid transport; is a positive regulation of transmembrane transport; is a positive regulation of amino acid transport; is a regulation of L-arginine import across plasma membrane
Regulates: positively regulates L-arginine import across plasma membrane
Aspect: biological process
Evidence codes: IEA electronic annotation

Genes annotated directly (1):
- RHB1 (putative GTPase): acts upstream of or within, IEA
